embryonic camera-type eye formation
Rattus norvegicus, Gene Ontology annotations

The developmental process pertaining to the initial formation of a camera-type eye from unspecified neurectoderm. This process begins with the differentiation of cells that form the optic field and ends when the optic cup has attained its shape.

Identifier: GO:0060900
Parent terms: is a anatomical structure formation involved in morphogenesis; part of embryonic camera-type eye morphogenesis
Child terms with annotated genes: optic cup morphogenesis involved in camera-type eye development (7); lens placode formation involved in camera-type eye formation (2)
Aspect: biological process
Evidence codes: ISO sequence orthology

Genes annotated directly (2):
- Stra6 (signaling receptor and transporter of retinol STRA6): involved in, ISO
- Twist1 (twist family bHLH transcription factor 1): involved in, ISO

Further genes annotated to more specific terms (9):
- Aldh1a3 (aldehyde dehydrogenase 1 family, member A3)
- Sox11 (SRY-box transcription factor 11)
- Phactr4 (phosphatase and actin regulator 4)
- Frs2 (fibroblast growth factor receptor substrate 2)
- Pax2 (paired box 2)
- Prox1 (prospero homeobox 1)
- Arid1a (AT-rich interaction domain 1A)
- Aldh1a1 (aldehyde dehydrogenase 1 family, member A1)
- Tfap2a (transcription factor AP-2 alpha)
